Gene list: BL1106 (CENPC1)
Species: Homo sapiens
Database: Harmonizome dataset NURSA Protein Complexes
Set type: protein complex
Association: protein-protein complex associations by identification of protein in complex recovered using IP-MS
Measurement: protein complex by immuno-precipitation followed by mass spectrometry

Genes (153):
TOP2A, HSPA1B, HNRNPK, CDC42EP4, FLG2, MYH9, GAPDH, NONO, SF3A1, ARL1, CLASP2, LOC646670, RUVBL1, TUBA3E, DOCK7, MAD1L1, NUCLEOLIN, DSP, DDIT4, FABP5, GTF2IRD2B, TARDBP, CSTA, DARS1, GEMIN5,
NUMA1, WRNIP1, RPLP0, SEPTIN10, RPRD2, DDX5, PRPF6, SF3B3, PDCD10, HSPD1, SCYL2, HELB, RIF1, ARHGEF2, PCBP1, HNRNPR, DDX39A, HNRNPA1, LARS1, VPS13D, ILF2, GTF2I, CNOT1, RPL18, EWSR1,
TUBB4B, VIM, HSPB1, HRNR, JUP, RPS3, DCD, PTBP1, POLDIP3, RPL7A, RRM2, SEC13, RPL13, PCBP2, RFC2, KIF11, ANXA2, RCN1, RPS4Y1, NCBP1, SMARCC2, RPS8, SEPTIN2, ZFR, TCOF1,
RBM10, PDXDC1, KDM1A, PCMTD1, RFC5, HSPA8, TAF15, RACGAP1, EFTUD2, HSP90B1, FAM47E, DDX3X, CDSN, HSPA5, RBM39, WDR5, SYMPK, HSPA6, NUP153, SCAF8, RFC3, RUVBL2, ACTC1, MAP2K2, ZBTB11,
TUBB, CNOT2, DNTTIP1, CLINT1, MATR3, PUF60, DIDO1, HNRNPU, EEF1A1, PDE7A, RPL15, EIF4A3, RBMXL1, CRBN, FHL3, SEPTIN9, DSG1, UBAP2L, RFC4, DHX9, PKP1, PSME3, DDX46, SFPQ, DDB1,
RBM23, FIP1L1, CCAR2, HLTF, CCT2, CHD8, SNRNP200, DDX3Y, HCFC1, ALDOA, U2AF1, PSMC3IP, CLASP1, TRIP13, LMNA, HNRNPC, IGFBP3, TOP2B, SEPTIN7, KIF23, ANLN, SEPTIN8, DDX17, RAD50, HNRNPA2B1,
RELA, DDX52, RPL6
